Ccnt1
Mus musculus, miEAA, TransmiR Transcription factors precursor

microRNAs (2):
mmu-mir-101c, mmu-mir-6236
